platelet-type bleeding disorder 10
Homo sapiens, GenCC gene-disease validity submissions

Identifier: MONDO:0012031

Genes (1):
- CD36 (CD36 molecule (CD36 blood group)): strong (autosomal recessive, Labcorp Genetics (formerly Invitae)) PMID:10890433 PMID:11352982; strong (autosomal recessive, Laboratory for Molecular Medicine)
